Organism: Homo sapiens
Source: Enrichr library Descartes Cell Types and Tissue 2021
Set type: marker genes of a cell type
Resource: https://descartes.brotmanbaty.org/bbi/human-gene-expression-during-development/

Genes (101):
- ABCG4 (ATP binding cassette subfamily G member 4)
- ABHD12B (abhydrolase domain containing 12B)
- ADAMTS5 (ADAM metallopeptidase with thrombospondin type 1 motif 5)
- ADCYAP1 (adenylate cyclase activating polypeptide 1)
- ADGRD1 (adhesion G protein-coupled receptor D1)
- ALDH1A2 (aldehyde dehydrogenase 1 family member A2)
- ASS1 (argininosuccinate synthase 1)
- BDKRB1 (bradykinin receptor B1)
- BDNF (brain derived neurotrophic factor)
- BNC1 (basonuclin zinc finger protein 1)
- BST1 (bone marrow stromal cell antigen 1)
- C1R (complement C1r)
- C3 (complement C3)
- CA9 (carbonic anhydrase 9)
- CARNS1 (carnosine synthase 1)
- CCN4 (cellular communication network factor 4)
- CDH20 (cadherin 20)
- CES5AP1 (carboxylesterase 5A pseudogene 1)
- CFB (complement factor B)
- CFH (complement factor H)
- CLDN15 (claudin 15)
- COL8A2 (collagen type VIII alpha 2 chain)
- CPA4 (carboxypeptidase A4)
- CRB2 (crumbs cell polarity complex component 2)
- CRIM1 (cysteine rich transmembrane BMP regulator 1)
- CTSE (cathepsin E)
- CYP4Z1 (cytochrome P450 family 4 subfamily Z member 1)
- DKK1 (dickkopf Wnt signaling pathway inhibitor 1)
- DOK7 (docking protein 7)
- EIF4BP6 (eukaryotic translation initiation factor 4B pseudogene 6)
- ELN (elastin)
- EPCIP (exosomal polycystin 1 interacting protein)
- FAM110C (family with sequence similarity 110 member C)
- FGF9 (fibroblast growth factor 9)
- FNDC1 (fibronectin type III domain containing 1)
- GADL1 (GAD like acidic amino acid decarboxylase 1)
- GATA4 (GATA binding protein 4)
- GEM (GTP binding protein overexpressed in skeletal muscle)
- GFPT2 (glutamine--fructose-6-phosphate transaminase 2)
- GLP2R (glucagon like peptide 2 receptor)
- GRIN2A (glutamate ionotropic receptor NMDA type subunit 2A)
- GSDME (gasdermin E)
- GSG1L (GSG1 like)
- HAS1 (hyaluronan synthase 1)
- IL6 (interleukin 6)
- ITLN1 (intelectin 1)
- KLHL31 (kelch like family member 31)
- KLK1 (kallikrein 1)
- KLK5 (kallikrein related peptidase 5)
- KRT5 (keratin 5)
- LIF (LIF interleukin 6 family cytokine)
- LINC00842 (long independently transcribed non-coding RNA 842)
- LINC01018 (long independently transcribed non-coding RNA 1018)
- LRRN4 (leucine rich repeat neuronal 4)
- MGP (matrix Gla protein)
- MSLN (mesothelin)
- MST1 (macrophage stimulating 1)
- NHERF4 (NHERF family PDZ scaffold protein 4)
- NKX3-1 (NK3 homeobox 1)
- NMU (neuromedin U)
- NPHS1 (NPHS1 adhesion molecule, nephrin)
- OLR1 (oxidized low density lipoprotein receptor 1)
- PCK1 (phosphoenolpyruvate carboxykinase 1)
- PCOLCE2 (procollagen C-endopeptidase enhancer 2)
- PDZRN4 (PDZ domain containing ring finger 4)
- PLA2G2A (phospholipase A2 group IIA)
- PLAC9 (placenta associated 9)
- PLLP (plasmolipin)
- PODN (podocan)
- PRELP (proline and arginine rich end leucine rich repeat protein)
- PRG4 (proteoglycan 4)
- PRODH2 (proline dehydrogenase 2)
- PRSS33 (serine protease 33)
- PSAPL1 (prosaposin like 1)
- PTGIS (prostaglandin I2 synthase)
- PTPRQ (protein tyrosine phosphatase receptor type Q)
- RAET1E (retinoic acid early transcript 1E)
- RERG (RAS like estrogen regulated growth inhibitor)
- RND1 (Rho family GTPase 1)
- RNU4-45P (RNA, U4 small nuclear 45, pseudogene)
- RNU6-977P (RNA, U6 small nuclear 977, pseudogene)
- RPL39P5 (ribosomal protein L39 pseudogene 5)
- RSPO1 (R-spondin 1)
- SBSPON (somatomedin B and thrombospondin type 1 domain containing)
- SCARNA2 (small Cajal body-specific RNA 2)
- SFRP5 (secreted frizzled related protein 5)
- SH2D6 (SH2 domain containing 6)
- SILC1 (sciatic injury induced lincRNA upregulator of SOX11)
- SMTNL2 (smoothelin like 2)
- SOX15 (SRY-box transcription factor 15)
- SPRR2F (small proline rich protein 2F)
- SULF1 (sulfatase 1)
- TBX18 (T-box transcription factor 18)
- TECRL (trans-2,3-enoyl-CoA reductase like)
- TGM1 (transglutaminase 1)
- TMEM52B (transmembrane protein 52B)
- TNNT1 (troponin T1, slow skeletal type)
- UNC5B-AS1 (UNC5B antisense RNA 1)
- WNT2B (Wnt family member 2B)
- WT1 (WT1 transcription factor)
- WT1-AS (WT1 antisense RNA)

Gene set: Mesothelial cells in Lung
